# type 1 diabetes mellitus 20

Organism: Rattus norvegicus
Source: Rat Genome Database disease ontology annotations
Evidence codes: ISO sequence orthology

A type 1 diabetes mellitus that has material basis in mutation of the HNF1A gene on chromosome 12q24.31.

Genes annotated directly (2):
- Kcnj11 (potassium inwardly-rectifying channel, subfamily J, member 11): ISO from ClinVar PMID:25741868
- Hnf1a (HNF1 homeobox A): ISO from CTD; ISO from OMIM; ISO from ClinVar PMID:10027594

Identifier: DOID:0110757
Synonyms: IDDM20; insulin-dependent diabetes mellitus 20; T1D20
Parent terms: is a type 1 diabetes mellitus
